Organism: Drosophila melanogaster
Source: FlyBase gene groups

Members (2):
- RagA-B (Ras-related GTP binding A/B)
- RagC-D (Ras-related GTP binding C/D)

Gene group: Rag gtpase complex (RAG)
Identifier: FBgg0000321
Parent terms: subgroup of Ras gtpase superfamily (RAS-SF)
